Gene set: FBXO11
Species: Homo sapiens
Database: Harmonizome dataset Pathway Commons Protein-Protein Interactions
Description: F-box protein 11. This gene encodes a member of the F-box protein family which is characterized by an approximately 40 amino acid motif, the F-box. The F-box proteins constitute one of the four subunits of ubiquitin protein ligase complex called SCFs (SKP1-cullin-F-box), which function in phosphorylation-dependent ubiquitination. The F-box proteins are divided into 3 classes: Fbws containing WD-40 domains, Fbls containing leucine-rich repeats, and Fbxs containing either different protein-protein interaction modules or no recognizable motifs. The protein encoded by this gene belongs to the Fbxs class. It can function as an arginine methyltransferase that symmetrically dimethylates arginine residues, and it acts as an adaptor protein to mediate the neddylation of p53, which leads to the suppression of p53 function. This gene is known to be down-regulated in melanocytes from patients with vitiligo, a skin disorder that results in depigmentation. Polymorphisms in this gene are associated with chronic otitis media with effusion and recurrent otitis media (COME/ROM), a hearing loss disorder, and the knockout of the homologous mouse gene results in the deaf mouse mutant Jeff (Jf), a single gene model of otitis media. Alternatively spliced transcript variants encoding distinct isoforms have been identified for this gene. [provided by RefSeq, Jun 2010] (NCBI Entrez Gene Database, 80204)
Link: http://www.ncbi.nlm.nih.gov/gene/80204
Set type: interacting protein
Association: protein-protein associations from low-throughput or high-throughput protein-protein interaction data
Measurement: association by data aggregation

Genes (74):
GXYLT1, FEM1B, CRBN, CLPB, TOR1AIP2, KLHL13, RBX1, ERCC8, EED, ZYG11B, COPS7A, KLHL15, KLHL18, COPS7B, FBXO22, DCAF11, NAE1, KLHL22, TP53, TKT, BTBD1, ELAVL1, HSPE1, SKP2, COPS5,
NEDD8, DDB2, CUL4A, USP16, COPS2, CUL2, COPS3, HDAC6, KLHL24, FBXO17, MIF, SKP1, KCTD3, CUL3, COPS4, FBXO44, GPS1, DDA1, LRR1, CUL4B, UBA3, UCHL3, UBE2M, DCAF1, CUL1,
GDI1, DTL, COPS6, PSMA6, COPS8, SHKBP1, CKS1B, BTBD9, KLHL8, EFHD1, DCAF4, TXN, KLHL42, LRRC14, BTBD2, UBC, KLHL9, KLHL20, CUL5, BCL6, FBXW9, FBXO7, COPS9, ELOC
